Organism: Homo sapiens
Source: Enrichr library Virus-Host PPI P-HIPSTer 2020
Set type: human proteins that interact, or are predicted to interact, with a virus or viral protein
Resource: http://phipster.org/

Genes (28):
- HSPA5 (heat shock protein family A (Hsp70) member 5)
- YWHAB (tyrosine 3-monooxygenase/tryptophan 5-monooxygenase activation protein beta)
- CDK2 (cyclin dependent kinase 2)
- TERF1 (telomeric repeat binding factor 1)
- YWHAZ (tyrosine 3-monooxygenase/tryptophan 5-monooxygenase activation protein zeta)
- GRB2 (growth factor receptor bound protein 2)
- SFN (stratifin)
- NPM1 (nucleophosmin 1)
- SRC (SRC proto-oncogene, non-receptor tyrosine kinase)
- YWHAH (tyrosine 3-monooxygenase/tryptophan 5-monooxygenase activation protein eta)
- BRCA1 (BRCA1 DNA repair associated)
- TERF2 (telomeric repeat binding factor 2)
- STAT1 (signal transducer and activator of transcription 1)
- CTNNB1 (catenin beta 1)
- TRIB3 (tribbles pseudokinase 3)
- VARS1 (valyl-tRNA synthetase 1)
- YWHAQ (tyrosine 3-monooxygenase/tryptophan 5-monooxygenase activation protein theta)
- CSNK2A1 (casein kinase 2 alpha 1)
- VCAM1 (vascular cell adhesion molecule 1)
- YWHAE (tyrosine 3-monooxygenase/tryptophan 5-monooxygenase activation protein epsilon)
- ITGA4 (integrin subunit alpha 4)
- YWHAG (tyrosine 3-monooxygenase/tryptophan 5-monooxygenase activation protein gamma)
- SRPK2 (SRSF protein kinase 2)
- DIAPH1 (diaphanous related formin 1)
- FASLG (Fas ligand)
- FN1 (fibronectin 1)
- GSK3B (glycogen synthase kinase 3 beta)
- STAT3 (signal transducer and activator of transcription 3)

Set: Human parvovirus 4 G1 ORF2
